negative regulation of glycogen biosynthetic process (GO:0045719)
Mus musculus, miEAA, GO Annotations indirect mature

microRNAs (33):
mmu-miR-10a-5p, mmu-miR-10b-5p, mmu-miR-1187, mmu-miR-1195, mmu-miR-126a-5p, mmu-miR-139-5p, mmu-miR-155-5p, mmu-miR-17-5p, mmu-miR-1905, mmu-miR-19b-3p, mmu-miR-223-3p, mmu-miR-301b-3p, mmu-miR-3082-5p, mmu-miR-3089-5p, mmu-miR-30e-5p, mmu-miR-339-5p, mmu-miR-431-5p, mmu-miR-466a-5p, mmu-miR-466b-5p, mmu-miR-466c-5p, mmu-miR-466d-5p, mmu-miR-466e-5p, mmu-miR-466i-5p, mmu-miR-466k, mmu-miR-466l-5p,
mmu-miR-466o-5p, mmu-miR-466p-5p, mmu-miR-504-5p, mmu-miR-5101, mmu-miR-669e-5p, mmu-miR-706, mmu-miR-758-3p, mmu-miR-804
